Organism: Homo sapiens
Source: miEAA, GO Annotations indirect mature

microRNAs (345):
hsa-miR-302f hsa-let-7a-5p hsa-miR-2682-5p hsa-miR-577 hsa-miR-5698 hsa-miR-6089 hsa-miR-876-3p hsa-miR-7-5p hsa-miR-6770-5p hsa-miR-548ah-5p hsa-miR-301a-3p hsa-miR-4783-5p hsa-miR-99b-5p hsa-miR-301b-3p hsa-miR-6731-5p hsa-let-7f-5p hsa-miR-4655-5p hsa-miR-340-5p hsa-miR-2467-3p hsa-miR-125b-2-3p hsa-miR-375-3p hsa-miR-4299 hsa-miR-122-5p hsa-miR-1910-3p hsa-miR-148b-5p
hsa-miR-6516-5p hsa-miR-6895-5p hsa-miR-629-3p hsa-miR-3191-5p hsa-miR-26b-5p hsa-miR-3187-5p hsa-miR-520a-5p hsa-miR-217-5p hsa-miR-302e hsa-miR-4665-5p hsa-miR-519b-3p hsa-miR-141-3p hsa-miR-6867-5p hsa-miR-3666 hsa-miR-92b-3p hsa-let-7i-5p hsa-miR-6738-3p hsa-miR-5694 hsa-miR-625-5p hsa-miR-4670-3p hsa-miR-3124-3p hsa-miR-5008-5p hsa-miR-6803-5p hsa-miR-7157-5p hsa-miR-4719
hsa-miR-4525 hsa-miR-6715a-3p hsa-miR-6873-3p hsa-miR-195-5p hsa-miR-4537 hsa-miR-6727-5p hsa-miR-450a-2-3p hsa-miR-138-5p hsa-miR-18b-5p hsa-miR-16-5p hsa-miR-3168 hsa-miR-218-5p hsa-miR-4500 hsa-miR-8085 hsa-miR-33a-3p hsa-miR-7151-5p hsa-miR-34a-3p hsa-miR-100-5p hsa-miR-4456 hsa-miR-548u hsa-miR-21-5p hsa-miR-6861-3p hsa-miR-378a-3p hsa-miR-143-3p hsa-miR-3148
hsa-miR-423-3p hsa-miR-302a-3p hsa-miR-4535 hsa-miR-98-5p hsa-miR-6877-5p hsa-miR-548as-3p hsa-miR-4789-3p hsa-miR-15b-3p hsa-miR-675-3p hsa-miR-133a-3p hsa-miR-885-5p hsa-miR-4433b-5p hsa-miR-92a-3p hsa-miR-6124 hsa-miR-424-5p hsa-let-7a-2-3p hsa-miR-5001-3p hsa-miR-6775-5p hsa-miR-376c-3p hsa-miR-8485 hsa-miR-7978 hsa-miR-99a-5p hsa-miR-1247-3p hsa-miR-6838-5p hsa-miR-564
hsa-miR-412-3p hsa-miR-3180-5p hsa-miR-7161-5p hsa-miR-548p hsa-let-7d-5p hsa-miR-224-3p hsa-miR-30a-5p hsa-miR-6859-5p hsa-miR-7-1-3p hsa-miR-183-5p hsa-miR-125b-5p hsa-miR-215-5p hsa-miR-128-3p hsa-miR-5572 hsa-miR-4735-3p hsa-miR-5586-3p hsa-miR-488-5p hsa-miR-603 hsa-miR-302b-3p hsa-miR-588 hsa-miR-5584-3p hsa-miR-7977 hsa-miR-483-3p hsa-miR-190a-3p hsa-miR-34a-5p
hsa-miR-1827 hsa-miR-548d-3p hsa-miR-4643 hsa-miR-1276 hsa-miR-5681a hsa-miR-4490 hsa-miR-545-5p hsa-miR-214-5p hsa-miR-7109-5p hsa-miR-383-3p hsa-miR-1285-3p hsa-miR-6794-3p hsa-miR-4458 hsa-miR-337-3p hsa-miR-96-3p hsa-miR-376a-3p hsa-miR-3662 hsa-miR-1277-5p hsa-miR-548e-5p hsa-miR-185-5p hsa-miR-3609 hsa-miR-4727-5p hsa-miR-4742-3p hsa-miR-492 hsa-miR-383-5p
hsa-miR-5003-5p hsa-miR-6084 hsa-miR-15a-5p hsa-miR-4423-3p hsa-miR-6804-5p hsa-miR-181b-5p hsa-miR-548ac hsa-miR-6751-5p hsa-miR-548c-3p hsa-miR-130a-3p hsa-miR-4252 hsa-miR-4641 hsa-miR-484 hsa-miR-4800-5p hsa-miR-223-5p hsa-miR-3927-3p hsa-miR-548az-5p hsa-miR-8074 hsa-miR-4710 hsa-miR-125b-1-3p hsa-miR-150-3p hsa-miR-6079 hsa-miR-6824-3p hsa-miR-20a-5p hsa-miR-223-3p
hsa-miR-4701-5p hsa-miR-3200-5p hsa-miR-1178-5p hsa-miR-3146 hsa-miR-6893-5p hsa-miR-320a-3p hsa-miR-140-5p hsa-miR-3941 hsa-miR-4789-5p hsa-miR-502-5p hsa-miR-8071 hsa-miR-129-5p hsa-miR-511-3p hsa-miR-4521 hsa-miR-133b hsa-miR-373-3p hsa-miR-518c-5p hsa-miR-630 hsa-miR-193b-5p hsa-miR-7111-5p hsa-miR-153-5p hsa-miR-329-3p hsa-miR-4774-5p hsa-miR-203a-3p hsa-miR-6511a-5p
hsa-miR-6808-5p hsa-miR-106a-3p hsa-miR-4295 hsa-miR-548z hsa-miR-363-5p hsa-miR-657 hsa-miR-3612 hsa-let-7g-3p hsa-miR-548bb-3p hsa-miR-5189-5p hsa-miR-4508 hsa-miR-139-5p hsa-miR-211-5p hsa-miR-548m hsa-miR-4639-3p hsa-miR-7855-5p hsa-miR-206 hsa-miR-520e-3p hsa-miR-6764-3p hsa-miR-561-5p hsa-miR-3163 hsa-miR-539-5p hsa-miR-635 hsa-miR-659-5p hsa-miR-650
hsa-let-7e-5p hsa-miR-4433a-5p hsa-miR-449c-5p hsa-miR-155-5p hsa-miR-1271-5p hsa-miR-1253 hsa-miR-4512 hsa-miR-182-5p hsa-miR-6874-3p hsa-miR-454-3p hsa-miR-6715b-3p hsa-miR-4263 hsa-miR-34b-5p hsa-miR-3935 hsa-miR-4260 hsa-miR-372-3p hsa-miR-362-3p hsa-miR-503-5p hsa-miR-4311 hsa-miR-649 hsa-miR-196a-5p hsa-miR-6831-5p hsa-miR-6740-5p hsa-miR-342-3p hsa-miR-4756-3p
hsa-miR-3125 hsa-miR-96-5p hsa-miR-4755-3p hsa-miR-18a-5p hsa-miR-5011-5p hsa-miR-9-5p hsa-miR-1250-3p hsa-miR-3916 hsa-miR-545-3p hsa-miR-5186 hsa-miR-377-3p hsa-miR-548n hsa-miR-192-5p hsa-miR-1294 hsa-miR-4310 hsa-miR-3175 hsa-miR-4480 hsa-miR-548q hsa-miR-194-5p hsa-miR-4539 hsa-miR-487a-5p hsa-miR-5090 hsa-miR-4284 hsa-miR-302d-3p hsa-miR-570-3p
hsa-miR-130b-3p hsa-miR-24-3p hsa-let-7b-5p hsa-miR-335-5p hsa-miR-592 hsa-miR-20b-5p hsa-miR-525-5p hsa-miR-145-5p hsa-miR-520b-3p hsa-miR-6762-3p hsa-miR-6817-3p hsa-miR-4723-5p hsa-miR-548t-5p hsa-miR-548h-3p hsa-miR-520d-3p hsa-miR-10b-3p hsa-miR-519c-3p hsa-miR-583 hsa-miR-5010-5p hsa-miR-6499-3p hsa-miR-522-3p hsa-miR-2681-3p hsa-miR-551b-5p hsa-miR-6774-5p hsa-miR-1296-5p
hsa-let-7c-5p hsa-miR-6870-5p hsa-miR-548at-5p hsa-miR-15b-5p hsa-miR-1226-3p hsa-let-7g-5p hsa-miR-1468-3p hsa-miR-612 hsa-miR-519a-3p hsa-miR-568 hsa-miR-3617-3p hsa-miR-466 hsa-miR-7161-3p hsa-miR-544a hsa-miR-497-5p hsa-miR-448 hsa-miR-6077 hsa-miR-3919 hsa-miR-455-3p hsa-miR-8060 hsa-miR-486-5p hsa-miR-4511 hsa-miR-6745 hsa-miR-3646 hsa-miR-152-3p
hsa-miR-597-5p hsa-miR-3924 hsa-miR-940 hsa-miR-885-3p hsa-miR-302c-3p hsa-miR-520c-3p hsa-miR-6860 hsa-miR-4668-5p hsa-miR-224-5p hsa-miR-1275 hsa-miR-6777-3p hsa-miR-7110-3p hsa-miR-494-3p hsa-miR-656-3p hsa-miR-202-3p hsa-miR-487b-5p hsa-miR-6884-3p hsa-miR-520a-3p hsa-miR-8055 hsa-miR-3613-3p

microRNA set: insulin-like growth factor receptor activity (GO:0005010)
